Organism: Homo sapiens
Source: Enrichr library PFOCR Pathways 2023
Set type: genes read from a pathway figure of a published paper
Resource: https://pfocr.wikipathways.org/

Genes (17):
AHR, AHRR, ARNT, BAX, CYP1A1, CYP1A2, ESR1, ESR2, FAS, NCOA2, NCOA3, NCOA7, NEDD8, NF1, NR2F1, OGT, TNF

Set: PMC6713396 F4
Study: PMC6713396
